Gene list: PMC7414267 F2
Species: Homo sapiens
Database: Enrichr library PFOCR Pathways 2023
Study: PMC7414267
Set type: genes read from a pathway figure of a published paper
Resource: https://pfocr.wikipathways.org/

Genes (12):
IFNAR1, IFNAR2, IRF3, IRF9, JAK1, MAVS, STAT2, TBK1, TRIM25, TRIM6, TYK2, VAMP8
